Organism: Homo sapiens
Source: miEAA, NPInter precursor

microRNAs (2):
- hsa-mir-30c-1
- hsa-mir-320a

microRNA set: SBF1
